proton channel activity
Bos taurus, Gene Ontology annotations

Enables the facilitated diffusion of a hydrogen ion (by an energy-independent process) involving passage through a transmembrane aqueous pore or channel without evidence for a carrier-mediated mechanism.

Identifier: GO:0015252
Synonyms: hydrogen ion channel activity
Parent terms: is a monoatomic cation channel activity; is a proton transmembrane transporter activity
Child terms with annotated genes: voltage-gated proton channel activity (1); proton-transporting ATP synthase activity, rotational mechanism (18)
Aspect: molecular function
Evidence codes: IBA biological aspect of ancestor; IEA electronic annotation; ISS sequence or structural similarity

Genes annotated directly (6):
- ATP5MC1 (ATP synthase membrane subunit c locus 1): enables, ISS
- ATP6 (ATP synthase F0 subunit 6): enables, ISS; IEA
- OTOP1 (otopetrin 1): enables, IEA; IBA
- OTOP2 (otopetrin 2): enables, IEA; IBA
- STING1 (stimulator of interferon response cGAMP interactor 1): enables, IEA; ISS
- TMEM175 (transmembrane protein 175): enables, IEA; ISS

Genes annotated directly: enables, IEA (5):
NOX5, SLC7A11, ASIC5, OTOP3, SLC4A11

Further genes annotated to more specific terms (18):
A0A3Q1M7G3, ATP5F1A, ATP5F1B, ATP5F1C, ATP5F1D, ATP5F1E, ATP5ME, ATP5MF, ATP5MG, ATP5PB, ATP5PD, ATP5PO, ATP8, HVCN1, LOC132343201, LOC132345003, LOC132345191, LOC788745
